GJA3 (Homo sapiens): relations recorded in curated interaction databases

GJA3 interacts with CAV1 (HPRD) [PMID 11980479]; DDX39A (BioGRID) [PMID 32393512]; GJA1 (BioGRID/HPRD) [PMID 11739633]; GJB2 (BioGRID) [PMID 33961781]; GJB3 (BioGRID) [PMID 33961781]; GJC1 (BioGRID) [PMID 33961781]; GPRC5C (BioGRID) [PMID 33961781]; KLHL13 (BioGRID) [PMID 33961781]; KLHL9 (BioGRID) [PMID 33961781]; MAP1LC3B (BioGRID) [PMID 32272685]; MCM2 (BioGRID) [PMID 25963833]; MIP (HPRD) [PMID 9664032]; PRKCG (HPRD) [PMID 15467523]; PRMT2 (BioGRID) [PMID 33961781]; PSME2 (BioGRID) [PMID 33961781]; SNX25 (BioGRID) [PMID 33961781]; TJP1 (BioGRID/HPRD) [PMID 12808044]; TMEM9 (BioGRID) [PMID 33961781]; TRIM68 (BioGRID) [PMID 33961781].